# RAC3

Organism: Homo sapiens
Source: miEAA, miRTarBase mature

microRNAs (24):
hsa-miR-4434, hsa-miR-4531, hsa-miR-6880-5p, hsa-miR-7106-3p, hsa-miR-4446-3p, hsa-miR-484, hsa-miR-6815-5p, hsa-miR-3662, hsa-miR-6762-3p, hsa-miR-4258, hsa-miR-3155b, hsa-miR-568, hsa-miR-5703, hsa-miR-6802-5p, hsa-miR-4687-5p, hsa-miR-5701, hsa-miR-6829-5p, hsa-miR-6865-5p, hsa-miR-3163, hsa-miR-3194-5p, hsa-miR-3155a, hsa-miR-30c-2-3p, hsa-miR-33a-3p, hsa-miR-4516
